TPR domain binding
Sus scrofa, Gene Ontology annotations

Binding to a tetratricopeptide repeat (TPR) domain of a protein, the consensus sequence of which is defined by a pattern of small and large hydrophobic amino acids and a structure composed of helices.

Identifier: GO:0030911
Synonyms: tetratricopeptide repeat domain binding
Parent terms: is a protein domain specific binding
Aspect: molecular function
Evidence codes: IEA electronic annotation; ISS sequence or structural similarity

Genes annotated directly (3):
- HSP90AA1 (heat shock protein 90 alpha family class A member 1): enables, ISS
- SRP72 (signal recognition particle 72): enables, IEA
- STUB1 (STIP1 homology and U-box containing protein 1): enables, IEA
